Organism: Saccharomyces cerevisiae S288C
Source: Gene Ontology annotations
Aspect: biological process
Evidence codes: IBA biological aspect of ancestor; IDA direct assay; IGI genetic interaction; IMP mutant phenotype

Genes annotated directly (11):
- CTR1 (high-affinity Cu transporter CTR1): involved in, IMP PMID:7929270
- CTR2 (low-affinity Cu transporter): involved in, IGI with UniProtKB:Q39065 PMID:7499355; IBA
- CTR3 (high-affinity Cu transporter CTR3): involved in, IDA PMID:10924521; IBA
- FET4 (Fet4p): involved in, IMP PMID:11023834
- FRE1 (ferric/cupric-chelate reductase): involved in, IDA PMID:7814363; IBA
- FRE2 (ferric/cupric-chelate reductase): involved in, IDA PMID:9153234; IBA
- FRE3 (ferric-chelate reductase): involved in, IBA
- FRE4 (ferric-chelate reductase): involved in, IBA
- FRE5 (putative ferric-chelate reductase): involved in, IBA
- FRE6 (putative ferric-chelate reductase): involved in, IGI with CTR2 PMID:17553781; IBA
- FRE7 (putative ferric-chelate reductase): involved in, IGI with FRE2 PMID:17553781; IGI with FRE1 PMID:17553781

GO term: copper ion import
The directed movement of copper ions into a cell or organelle.
Identifier: GO:0015677
Synonyms: copper ion uptake
Parent terms: is a copper ion transport
